Organism: Xenopus laevis
Source: Gene Ontology annotations
Aspect: cellular component
Evidence codes: ISS sequence or structural similarity

Genes annotated directly (1):
- srpx2.L (sushi-repeat containing protein X-linked 2 L homeolog): located in, ISS

GO term: excitatory synapse
A synapse in which an action potential in the presynaptic cell increases the probability of an action potential occurring in the postsynaptic cell.
Identifier: GO:0060076
Parent terms: is a synapse
